Ubtf (upstream binding transcription factor, RNA polymerase I)
Mus musculus, RegNetwork

Targets (8):
- Ctcf (CCCTC-binding factor)
- Ctcfl (CCCTC-binding factor like)
- Eif3l (eukaryotic translation initiation factor 3, subunit L)
- Ep300 (E1A binding protein p300)
- Hdac1 (histone deacetylase 1)
- Polr1b (polymerase (RNA) I polypeptide B)
- Polr1e (polymerase (RNA) I polypeptide E)
- Rb1 (RB transcriptional corepressor 1)
